# LINC02181

Organism: Homo sapiens
Source: Enrichr library lncHUB lncRNA Co-Expression
Set type: genes whose expression correlates most with the named gene across public RNA-seq samples
Resource: https://amp.pharm.mssm.edu/lnchub/

Genes (100):
- ANGPT2 (angiopoietin 2)
- ATXN7L3B (ataxin 7 like 3B)
- BDKRB2 (bradykinin receptor B2)
- BIN1 (bridging integrator 1)
- BPI (bactericidal permeability increasing protein)
- C16orf95 (chromosome 16 open reading frame 95)
- CAPN11 (calpain 11)
- CENPBD1P (CENPB DNA-binding domain containing 1, pseudogene)
- CEP290 (centrosomal protein 290)
- CHRD (chordin)
- CHSY1 (chondroitin sulfate synthase 1)
- CPSF6 (cleavage and polyadenylation specific factor 6)
- CPZ (carboxypeptidase Z)
- CYTL1 (cytokine like 1)
- CYYR1 (cysteine and tyrosine rich 1)
- DNAJC14 (DnaJ heat shock protein family (Hsp40) member C14)
- DRD1 (dopamine receptor D1)
- EFCC1 (EF-hand and coiled-coil domain containing 1)
- ELF5 (E74 like ETS transcription factor 5)
- EML1 (EMAP like 1)
- EN1 (engrailed homeobox 1)
- ESM1 (endothelial cell specific molecule 1)
- EXOC3L2 (exocyst complex component 3 like 2)
- FBLN5 (fibulin 5)
- FBXO31 (F-box protein 31)
- FOXC1 (forkhead box C1)
- FOXC2 (forkhead box C2)
- FOXD2 (forkhead box D2)
- FOXL1 (forkhead box L1)
- FOXS1 (forkhead box S1)
- FREM1 (FRAS1 related extracellular matrix 1)
- FZD7 (frizzled class receptor 7)
- GABRP (gamma-aminobutyric acid type A receptor subunit pi)
- GDAP2 (ganglioside induced differentiation associated protein 2)
- GLI1 (GLI family zinc finger 1)
- GLT8D2 (glycosyltransferase 8 domain containing 2)
- GPR4 (G protein-coupled receptor 4)
- GPR55 (G protein-coupled receptor 55)
- GPR78 (G protein-coupled receptor 78)
- GRB10 (growth factor receptor bound protein 10)
- GSC (goosecoid homeobox)
- HCFC2 (host cell factor C2)
- HEYL (hes related family bHLH transcription factor with YRPW motif like)
- HORMAD1 (HORMA domain containing 1)
- HSP90B1 (heat shock protein 90 beta family member 1)
- IGDCC3 (immunoglobulin superfamily DCC subclass member 3)
- KLF11 (KLF transcription factor 11)
- LHX4 (LIM homeobox 4)
- LRP1 (LDL receptor related protein 1)
- LRTM3 (leucine rich repeat transmembrane protein 3)
- MEF2A (myocyte enhancer factor 2A)
- MMS22L (MMS22 like, DNA repair protein)
- NEMP2 (nuclear envelope integral membrane protein 2)
- NRIP2 (nuclear receptor interacting protein 2)
- NRP1 (neuropilin 1)
- OR6C76 (olfactory receptor family 6 subfamily C member 76)
- PAPSS1 (3'-phosphoadenosine 5'-phosphosulfate synthase 1)
- PCBP3 (poly(rC) binding protein 3)
- PCDHB6 (protocadherin beta 6)
- PCNT (pericentrin)
- PDK3 (pyruvate dehydrogenase kinase 3)
- PEAR1 (platelet endothelial aggregation receptor 1)
- PIP4K2C (phosphatidylinositol-5-phosphate 4-kinase type 2 gamma)
- PIWIL3 (piwi like RNA-mediated gene silencing 3)
- PLXND1 (plexin D1)
- POLH (DNA polymerase eta)
- PRPF38A (pre-mRNA processing factor 38A)
- PSME4 (proteasome activator subunit 4)
- PTCH1 (patched 1)
- PYGM (glycogen phosphorylase, muscle associated)
- R3HDM2 (R3H domain containing 2)
- RAB21 (RAB21, member RAS oncogene family)
- RAD51B (RAD51 paralog B)
- RARB (retinoic acid receptor beta)
- RBM20 (RNA binding motif protein 20)
- ROPN1 (rhophilin associated tail protein 1)
- ROPN1B (rhophilin associated tail protein 1B)
- RSU1 (Ras suppressor protein 1)
- SCUBE3 (signal peptide, CUB domain and EGF like domain containing 3)
- SCYL2 (SCY1 like pseudokinase 2)
- SERTAD4 (SERTA domain containing 4)
- SFRP5 (secreted frizzled related protein 5)
- SFT2D2 (SFT2 domain containing 2)
- SIKE1 (suppressor of IKBKE 1)
- SNTG2 (syntrophin gamma 2)
- SOCS5 (suppressor of cytokine signaling 5)
- SOX18 (SRY-box transcription factor 18)
- SPAAR (small regulatory polypeptide of amino acid response)
- STRAP (serine/threonine kinase receptor associated protein)
- TAGAP (T cell activation RhoGTPase activating protein)
- TASOR2 (transcription activation suppressor family member 2)
- TBX18 (T-box transcription factor 18)
- TLR1 (toll like receptor 1)
- TM4SF18 (transmembrane 4 L six family member 18)
- TMEM65 (transmembrane protein 65)
- TRABD2B (TraB domain containing 2B)
- TSPYL5 (TSPY like 5)
- TUT4 (terminal uridylyl transferase 4)
- WWTR1 (WW domain containing transcription regulator 1)
- YY1 (YY1 transcription factor)
